nucleotidase activity
Mus musculus, Gene Ontology annotations

Catalysis of the reaction: a nucleotide + H2O = a nucleoside + phosphate.

Identifier: GO:0008252
Parent terms: is a phosphatase activity
Child terms with annotated genes: 5'-nucleotidase activity (12); 3'-nucleotidase activity (3); 3'(2'),5'-bisphosphate nucleotidase activity (2)
Aspect: molecular function
Evidence codes: IEA electronic annotation; ISO sequence orthology

Genes annotated directly (1):
- Nt5c (5',3'-nucleotidase, cytosolic): enables, IEA; ISO

Shown not to apply (1):
- Enpp7 (ectonucleotide pyrophosphatase/phosphodiesterase 7): enables, ISO PMID:12885774

Further genes annotated to more specific terms (13):
- Nt5m (5',3'-nucleotidase, mitochondrial)
- Acp3 (acid phosphatase 3)
- Nt5e (5' nucleotidase, ecto)
- Nt5c3b (5'-nucleotidase, cytosolic IIIB)
- Bpnt2 (3'(2'), 5'-bisphosphate nucleotidase 2)
- Nt5c1a (5'-nucleotidase, cytosolic IA)
- Alpl (alkaline phosphatase, liver/bone/kidney)
- Bpnt1 (3'(2'), 5'-bisphosphate nucleotidase 1)
- Nt5c3 (5'-nucleotidase, cytosolic III)
- Enpp3 (ectonucleotide pyrophosphatase/phosphodiesterase 3)
- Hddc2 (HD domain containing 2)
- Nt5c1b (5'-nucleotidase, cytosolic IB)
- Nt5c2 (5'-nucleotidase, cytosolic II)
